hypoxanthine salvage (GO:0043103)
Homo sapiens, miEAA, GO Annotations indirect mature

microRNAs (53):
- hsa-miR-4799-5p
- hsa-miR-548ae-5p
- hsa-miR-548aq-5p
- hsa-miR-130b-3p
- hsa-miR-3666
- hsa-miR-140-5p
- hsa-miR-577
- hsa-miR-301a-3p
- hsa-miR-548am-5p
- hsa-miR-4295
- hsa-miR-559
- hsa-miR-19b-3p
- hsa-miR-193b-3p
- hsa-miR-19a-3p
- hsa-miR-4282
- hsa-miR-548i
- hsa-miR-548av-5p
- hsa-miR-548w
- hsa-miR-548au-5p
- hsa-miR-130a-3p
- hsa-miR-548y
- hsa-miR-4263
- hsa-miR-548k
- hsa-miR-484
- hsa-miR-548j-5p
- hsa-miR-34a-5p
- hsa-miR-4509
- hsa-miR-454-3p
- hsa-miR-548ar-5p
- hsa-miR-548ap-5p
- hsa-miR-548d-5p
- hsa-miR-548a-5p
- hsa-miR-30c-5p
- hsa-miR-4671-3p
- hsa-miR-548h-5p
- hsa-miR-548as-5p
- hsa-miR-103a-3p
- hsa-miR-548ab
- hsa-miR-548ak
- hsa-miR-548ay-5p
- hsa-miR-8054
- hsa-miR-301b-3p
- hsa-miR-548l
- hsa-miR-548ad-5p
- hsa-miR-98-5p
- hsa-miR-548c-5p
- hsa-miR-548bb-5p
- hsa-miR-107
- hsa-miR-548b-5p
- hsa-miR-651-5p
- hsa-miR-548o-5p
- hsa-miR-4744
- hsa-miR-576-5p
